# TSSK4

Organism: Homo sapiens
Source: Harmonizome dataset Pathway Commons Protein-Protein Interactions
Set type: interacting protein
Association: protein-protein associations from low-throughput or high-throughput protein-protein interaction data
Measurement: association by data aggregation

testis-specific serine kinase 4. This gene encodes a member of the testis-specific serine/threonine kinase family. The encoded protein is thought to be involved in spermatogenesis via stimulation of the CREB/CRE responsive pathway through phosphorylation of the cAMP responsive element binding protein transcription factor. Alternative splicing results in multiple transcript variants.[provided by RefSeq, May 2010] (NCBI Entrez Gene Database, 283629)

Genes (3):
- CREB1 (cAMP responsive element binding protein 1)
- TGFBR1 (transforming growth factor beta receptor 1)
- SMURF2 (SMAD specific E3 ubiquitin protein ligase 2)

Link: http://www.ncbi.nlm.nih.gov/gene/283629
